erythrokeratodermia variabilis et progressiva 6
Xenopus laevis, Alliance of Genome Resources disease annotations

An erythrokeratodermia variabilis that is characterized by erythematous hyperkeratotic plaques that develop within the first year of life, beginning on distal extremities and progressing to involve the face, wrists, and ankles, with sparing of volar surfaces and that has material basis in heterozygous mutation in the TRPM4 gene on chromosome 19q13.

Identifier: DOID:0080766
Synonyms: EKVP6
Parent terms: is a erythrokeratodermia variabilis; is a autosomal dominant disease
Evidence codes: IEA electronic annotation

Associated genes (2):
- trpm4.S (transient receptor potential cation channel, subfamily M, member 4 S homeolog): implicated via orthology, IEA based on TRPM4 (Hsa)
- trpm4.L (transient receptor potential cation channel, subfamily M, member 4 L homeolog): implicated via orthology, IEA based on TRPM4 (Hsa)
